Organism: Xenopus laevis
Source: Gene Ontology annotations
Aspect: cellular component
Evidence codes: IEA electronic annotation

Genes annotated directly: part of, IEA (8):
- cct2.L (chaperonin containing TCP1 subunit 2 L homeolog)
- cct2.S (chaperonin containing TCP1 subunit 2 S homeolog)
- cct3.S (chaperonin containing TCP1 subunit 3 S homeolog)
- cct4.L (chaperonin containing TCP1 subunit 4 L homeolog)
- cct4.S (chaperonin containing TCP1 subunit 4 S homeolog)
- cct5.S (chaperonin containing TCP1 subunit 5 S homeolog)
- cct7.L (chaperonin containing TCP1 subunit 7 L homeolog)
- cct7.S (chaperonin containing TCP1 subunit 7 S homeolog)

GO term: chaperonin-containing T-complex
A multisubunit ring-shaped complex that mediates protein folding in the cytosol without a cofactor.
Identifier: GO:0005832
Synonyms: CCT particle; TriC
Parent terms: is a protein folding chaperone complex; part of cytosol
